Organism: Danio rerio
Source: Alliance of Genome Resources disease annotations
Evidence codes: IEA electronic annotation

Associated genes (1):
- c9 (complement C9): implicated via orthology, IEA based on C9 (Hsa)

Disease: complement component 9 deficiency
A complement deficiency that is characterized by recurrent bacterial infections, has material basis in mutation in the C9 gene.
Identifier: DOID:0060303
Synonyms: C9D; C9 deficiency
Parent terms: is a complement deficiency
